Gene list: glycogen storage disease iii
Species: Homo sapiens
Database: Harmonizome dataset DISEASES Text-mining Gene-Disease Association Evidence Scores
Description: OMIM mapping confirmed by DO. [SN]. (Human Disease Ontology, DOID_2748)
Set type: disease
Association: gene-disease associations from automated text-mining of biomedical literature
Measurement: association by text-mining

Genes (10):
- AGL (amylo-alpha-1,6-glucosidase and 4-alpha-glucanotransferase)
- PYGB (glycogen phosphorylase B)
- PYGL (glycogen phosphorylase L)
- PYGM (glycogen phosphorylase, muscle associated)
- GAA (alpha glucosidase)
- GBE1 (1,4-alpha-glucan branching enzyme 1)
- SLC37A4 (solute carrier family 37 member 4)
- G6PC1 (glucose-6-phosphatase catalytic subunit 1)
- PFKM (phosphofructokinase, muscle)
- GCG (glucagon)
